Set: MP:0001096 abnormal glossopharyngeal ganglion morphology
Species: Mus musculus
Database: Enrichr library MGI Mammalian Phenotype 2017
Set type: genes associated with a phenotype

Genes (11):
Egr2, Lmx1a, Dst, Rdh10, Nr2f1, Tfap2a, Tbx1, Aldh1a2, Crkl, Zic5, Ptk7
